ISG15 ligase activity
Macaca mulatta, Gene Ontology annotations

Catalysis of the transfer of a ISG15 to a substrate protein via the reaction X-ISG15 + S = X + S-ISG15, where X is either an E2 or E3 enzyme, the X-ISG15 linkage is a thioester bond, and the S-ISG15 linkage is an isopeptide bond between the C-terminal amino acid of ISG15 and the epsilon-amino group of lysine residues in the substrate.

Identifier: GO:0061662
Parent terms: is a ISG15 transferase activity; is a ubiquitin-like protein ligase activity
Aspect: molecular function
Evidence codes: IEA electronic annotation

Genes annotated directly (1):
- HERC5 (HECT and RLD domain containing E3 ubiquitin protein ligase 5): enables, IEA
